Organism: Mus musculus
Source: miEAA, miRWalk GO mature

microRNAs (29):
- mmu-miR-93-5p
- mmu-miR-301b-3p
- mmu-miR-1a-3p
- mmu-miR-23b-3p
- mmu-miR-124-3p
- mmu-miR-541-5p
- mmu-miR-23a-3p
- mmu-miR-19b-3p
- mmu-miR-7b-5p
- mmu-miR-297a-5p
- mmu-miR-9-5p
- mmu-miR-206-3p
- mmu-miR-425-5p
- mmu-miR-181a-5p
- mmu-miR-340-5p
- mmu-miR-24-3p
- mmu-miR-26a-5p
- mmu-miR-133a-3p
- mmu-miR-199a-5p
- mmu-miR-34a-5p
- mmu-miR-449a-5p
- mmu-miR-221-3p
- mmu-miR-30e-5p
- mmu-miR-758-3p
- mmu-miR-362-5p
- mmu-miR-136-5p
- mmu-miR-34b-5p
- mmu-miR-15a-5p
- mmu-miR-195a-5p

microRNA set: GO0005635 nuclear envelope
